Organism: Macaca mulatta
Source: Gene Ontology annotations
Aspect: biological process
Evidence codes: IEA electronic annotation

Genes annotated directly (1):
- DACT1 (dishevelled binding antagonist of beta catenin 1): involved in, IEA

GO term: embryonic hindgut morphogenesis
The process in which the anatomical structures of the hindgut are generated and organized, during the embryonic phase.
Identifier: GO:0048619
Parent terms: is a embryonic morphogenesis; part of hindgut morphogenesis
